embryonic/larval proventriculus
Drosophila melanogaster, Alliance of Genome Resources curated wild-type expression

Proventriculus (cardia) of the embryo or larva.

Identifier: FBbt:00001871
Synonyms: embryonic/larval cardia; larval proventriculus
Parent terms: is a proventriculus; part of larval caeca region
Child terms with annotated genes: embryonic/larval proventriculus intermediate layer (1); embryonic/larval proventriculus outer layer (2)

Genes expressed here (145):
- Hmbs (Hydroxymethylbilane synthase): (wandering third instar larval stage, in situ reporter)
- PGRP-SC1a (Peptidoglycan recognition protein SC1a): (larval stage, RT-PCR) PMID:26513145
- sas (stranded at second): (embryonic stage 15, RNA in situ) PMID:1339334; (embryonic stage 16, RNA in situ) PMID:1339334
- endos (endosulfine): (third instar larval stage, in situ reporter) PMID:10767537
- lncRNA:Hsromega (Heat shock RNA omega): (third instar larval stage, RNA in situ) PMID:8641048
- Ide (Insulin degrading metalloproteinase): (third instar larval stage, in situ reporter) PMID:24430872
- cu (curled): (embryonic stage, RNA in situ) PMID:19581445; (third instar larval stage, RNA in situ) PMID:19581445
- caup (caupolican): (embryonic stage, RNA in situ) PMID:8620542
- Ddc (Dopa decarboxylase): (larval stage, in situ reporter) PMID:9343437
- amd (alpha methyl dopa-resistant): (embryonic stage 15, RNA in situ) PMID:7729591; (embryonic stage 17, RNA in situ) PMID:7729591; 3 more
- bowl (brother of odd with entrails limited): (embryonic stage, RNA in situ) PMID:29518114
- hh (hedgehog): (embryonic stage 16, RNA in situ) PMID:17707365
- vib (vibrator): (wandering third instar larval stage, in situ reporter)
- mirr (mirror): (embryonic stage 13, RNA in situ) PMID:9136934
- by (blistery): (embryonic stage 17, in situ reporter) PMID:15030759
- Gr28b (Gustatory receptor 28b): (third instar larval stage, in situ reporter) PMID:30086130
- AGO1 (Argonaute-1): (wandering third instar larval stage, in situ reporter)
- Inx2 (Innexin 2): (embryonic stage 17, RNA in situ) PMID:10352230; (embryonic stage 17, RNA in situ) PMID:17707365; 2 more
- Manf (Mesencephalic astrocyte-derived neurotrophic factor): (embryonic stage 14, RNA in situ) PMID:19164766; (embryonic stage 17, RNA in situ) PMID:19164766; 4 more
- sprt (sprite): (wandering third instar larval stage, in situ reporter)
- PGRP-LF (Peptidoglycan recognition protein LF): (larval stage, immunohistochemistry) PMID:18474356
- ImpE2 (Ecdysone-inducible gene E2): (prepupal stage P3, RNA in situ) PMID:2115480; (prepupal stage P1, RNA in situ) PMID:2115480; 1 more
- garz (gartenzwerg): (embryonic stage 15, RNA in situ) PMID:22302994; (embryonic stage 11, RNA in situ) PMID:22302994; 8 more
- Kaz-m1 (Kazal-type protease inhibitor m1): (embryonic stage, RNA in situ) PMID:10072784
- PGRP-SC2 (Peptidoglycan recognition protein SC2): (larval stage, RT-PCR) PMID:26513145
- Pka-C1 (Protein kinase, cAMP-dependent, catalytic subunit 1): (wandering third instar larval stage, in situ reporter)
- mag (magro): (third instar larval stage, in situ reporter) PMID:22197324
- tgy (twiggy): (third instar larval stage, RNA in situ) PMID:18985719
- dpy (dumpy): (third instar larval stage, RT-PCR) PMID:18725942
- jumu (jumeau): (larval stage, immunohistochemistry) PMID:19301136
- Gsc (Goosecoid): (embryonic stage 17, in situ reporter) PMID:26053861; (embryonic stage 16, in situ reporter) PMID:26053861
- l(3)S027714: (third instar larval stage, in situ reporter) PMID:10767537
- Ldh (Lactate dehydrogenase): (embryonic stage 15, northern) PMID:9094207; (embryonic stage 16, protein function) PMID:9094207; 4 more
- Delta (delta): (embryonic stage, immunohistochemistry) PMID:8330521
- Mur18B (Mucin related 18B): (third instar larval stage, RT-PCR) PMID:18725942
- Hsp60C (Heat shock protein 60C): (third instar larval stage, RNA in situ) PMID:16385159
- vri (vrille): (embryonic stage 13, RNA in situ) PMID:9258679
- Mur89F (Mucin related 89F): (third instar larval stage, RT-PCR) PMID:18725942
- Tsp2A (Tetraspanin 2A): (embryonic stage 16, immunohistochemistry) PMID:26848177; (first instar larval stage, immunohistochemistry) PMID:26848177
- ogre (optic ganglion reduced): (embryonic stage 16, RNA in situ) PMID:10352230; (embryonic stage 17, RNA in situ) PMID:10352230
- shot (short stop): (embryonic stage 16, immunohistochemistry) PMID:9832555; (embryonic stage, RNA in situ) PMID:29518114
- pnt (pointed): (wandering third instar larval stage, in situ reporter)
- slp1 (sloppy paired 1): (embryonic stage 17, transcript expression) PMID:1317319; (embryonic stage 15, transcript expression) PMID:1317319; 4 more
- mesh (mesh): (embryonic stage 16, immunohistochemistry) PMID:22854041; (third instar larval stage, immunohistochemistry) PMID:22854041
- Arp2 (Actin-related protein 2): (embryonic stage 16, RNA in situ) PMID:8849894; (embryonic stage 16, in situ reporter) PMID:8849894
- Hr96 (Hormone receptor-like in 96): (late third instar larval stage, immunohistochemistry) PMID:16814731
- l(3)j1B8 (lethal (3) j1B8): (wandering third instar larval stage, in situ reporter)
- Hsp110 (Heat shock protein 110): (third instar larval stage, in situ reporter) PMID:10767537
- mam (mastermind): (embryonic stage 14, immunohistochemistry) PMID:8725234; (embryonic stage 15, immunohistochemistry) PMID:8725234
- bab1 (bric a brac 1): (larval stage, in situ reporter) PMID:22197324; (embryonic stage 17, in situ reporter) PMID:12324949; 4 more
- hid (head involution defective): (wandering third instar larval stage, in situ reporter)
- fkh (fork head): (embryonic stage 17, immunohistochemistry) PMID:17707365; (embryonic stage 13, immunohistochemistry) PMID:21698206; 3 more
- Ugt36A1 (UDP-glycosyltransferase family 36 member A1): (larval stage, in situ reporter) PMID:8725239
- kis (kismet): (embryonic stage, in situ reporter)
- Muc96D (Mucin 96D): (third instar larval stage, RT-PCR) PMID:18725942
- trx (trithorax): (third instar larval stage, immunohistochemistry) PMID:7958911
- rnh1 (ribonuclease H1): (larval stage, in situ reporter) PMID:11523794
- Fkbp12 (FK506-binding protein 12kD): (embryonic stage 17, immunohistochemistry) PMID:30637096
- Muc26B (Mucin 26B): (third instar larval stage, RT-PCR) PMID:18725942; (embryonic stage 17, RNA in situ) PMID:18725942
- Plc21C (Phospholipase C at 21C): (wandering third instar larval stage, in situ reporter)
- Ptip (PAX transcription activation domain interacting protein): (wandering third instar larval stage, in situ reporter)
- rho (rhomboid): (embryonic stage, in situ reporter) PMID:2110920
- wdb (widerborst): (wandering third instar larval stage, in situ reporter)
- Muc11A (Mucin 11A): (third instar larval stage, RT-PCR) PMID:18725942
- CG3036 (uncharacterized protein): (embryonic stage 13, RNA in situ) PMID:18255354
- Itgbn (Integrin betanu subunit): (larval stage, protein expression) PMID:8076521
- sn (singed): (wandering third instar larval stage, immunohistochemistry) PMID:17855510
- Strica (Ser/Thr-rich caspase): (third instar larval stage, RNA in situ) PMID:11550090
- Muc68E (Mucin 68E): (third instar larval stage, RT-PCR) PMID:18725942
- Ubc6 (Ubiquitin conjugating enzyme 6): (wandering third instar larval stage, in situ reporter)
- path (pathetic): (embryonic stage, in situ reporter) PMID:21425087
- Muc18B (Mucin 18B): (third instar larval stage, RT-PCR) PMID:18725942
- Ttd14 (TRPL translocation defect 14): (embryonic stage, in situ reporter)
- Pax (Paxillin): (embryonic stage 16, RNA in situ) PMID:11179695
- Hnf4 (Hepatocyte nuclear factor 4): (wandering third instar larval stage, immunohistochemistry) PMID:19254568
- grh (grainy head): (larval stage, in situ reporter) PMID:9343437; (larval stage, immunohistochemistry) PMID:9343437
- Cph (Chronophage): (embryonic stage, in situ reporter) PMID:36069896
- cdi (center divider): (embryonic stage 15, in situ reporter) PMID:10390152; (embryonic stage 14, in situ reporter) PMID:10390152; 1 more
- dlg1 (discs large 1): (larval stage, immunohistochemistry) PMID:1651169
- tnc (tenectin): (embryonic stage 15, immunohistochemistry) PMID:22876194; (third instar larval stage, RT-PCR) PMID:18725942
- tok (tolkin): (embryonic stage 17, northern) PMID:7813777
- Act42A (Actin 42A): (embryonic stage, RNA in situ) PMID:1694472
- wde (windei): (wandering third instar larval stage, in situ reporter)
- Lim3 (Lim3): (embryonic stage 12, RNA in situ) PMID:9892357
- CG10939 (uncharacterized protein): (wandering third instar larval stage, in situ reporter)
- fz (frizzled): (third instar larval stage, RNA in situ) PMID:7923941
- Atf3 (Activating transcription factor 3): (wandering third instar larval stage, in situ reporter) PMID:22851689
- Cyp49a1 (Cytochrome P450 49a1): (embryonic stage 14, RNA in situ) PMID:19289821; (embryonic stage 13, RNA in situ) PMID:19289821; 2 more
- cno (canoe): (embryonic stage 13, northern) PMID:7698650
- Moe (Moesin): (wandering third instar larval stage, immunohistochemistry) PMID:17855510
- Nsun2 (NOP2-Sun domain family, member 2): (embryonic stage 14, RNA in situ) PMID:22541559; (embryonic stage 12, RNA in situ) PMID:22541559; 5 more
- Myo31DF (Myosin 31DF): (late embryonic stage, immunohistochemistry) PMID:7589814
- HPS4 (Hermansky-Pudlak Syndrome 4): (wandering third instar larval stage, in situ reporter)
- TyrR (Tyramine receptor): (third instar larval stage, in situ reporter) PMID:25743690
- sob (sister of odd and bowl): (late embryonic stage, RNA in situ) PMID:8878683
- MsrA (Methionine sulfoxide reductase A): (third instar larval stage, transcript expression) PMID:1295740
- vari (varicose): (embryonic stage 17, immunohistochemistry) PMID:18847477; (embryonic stage 13, immunohistochemistry) PMID:18847477; 3 more
- woc (without children): (third instar larval stage, RNA in situ) PMID:10993670
- Ser (Serrate): (embryonic stage, protein expression) PMID:1840519; (wandering third instar larval stage, in situ reporter) PMID:12466195; 2 more
- RapGAP1 (Rap GTPase activating protein 1): (third instar larval stage, in situ reporter) PMID:20698983
- Oatp30B (Organic anion transporting polypeptide 30B): (wandering third instar larval stage, in situ reporter)
- Tehao (tehao): (embryonic stage 16, RNA in situ) PMID:12617819
- fray (frayed): (embryonic stage 16, RNA in situ) PMID:11163267; (embryonic stage 13, RNA in situ) PMID:11163267; 5 more
- obst-A (obstructor-A): (embryonic stage 17, RNA in situ); (embryonic stage 17, immunohistochemistry); 6 more
- rdog (red dog mine): (wandering third instar larval stage, in situ reporter)
- Lamp1 (Lamp1): (wandering third instar larval stage, in situ reporter)
- Mmp1 (Matrix metalloproteinase 1): (embryonic stage 14, RNA in situ) PMID:12530966
- ftz (fushi tarazu): (embryonic stage 16, immunohistochemistry) PMID:3049237; (embryonic stage 15, immunohistochemistry) PMID:3049237
- fw (furrowed): (first instar larval stage, immunohistochemistry) PMID:9006078; (second instar larval stage, immunohistochemistry) PMID:9006078; 4 more
- drm (drumstick): (embryonic stage, in situ reporter) PMID:21425087; (embryonic stage, RNA in situ) PMID:29518114; 1 more
- ara (araucan): (embryonic stage, RNA in situ) PMID:8620542; (embryonic stage, RNA in situ) PMID:29518114
- vkg (viking): (embryonic stage, in situ reporter)
- Myo61F (Myosin 61F): (wandering third instar larval stage, immunohistochemistry) PMID:17855510
- dia (diaphanous): (embryonic stage 14, immunohistochemistry) PMID:19531358; (embryonic stage 15, RNA in situ) PMID:19531358; 6 more
- Fatp1 (Fatty acid transport protein 1): (third instar larval stage, in situ reporter) PMID:22844251
- odd (odd skipped): (late embryonic stage, RNA in situ) PMID:8878683
- Thor (thor): (larval stage, in situ reporter) PMID:8725239
- glob1 (globin 1): (third instar larval stage, immunohistochemistry) PMID:26426154
- vvl (ventral veins lacking): (larval stage, immunohistochemistry) PMID:20457811
- Egfr (Epidermal growth factor receptor): (larval stage, RNA in situ) PMID:1674921; (embryonic stage 17, RNA in situ) PMID:1674921
- PGRP-SC1b (Peptidoglycan recognition protein SC1b): (larval stage, RT-PCR) PMID:26513145
- Tep1 (Thioester-containing protein 1): (larval stage, in situ reporter); (larval stage, in situ reporter) PMID:21063077
- tkv (thickveins): (embryonic stage 16, RNA in situ) PMID:8044838
- GstS1 (Glutathione S transferase S1): (wandering third instar larval stage, in situ reporter)
- mthl1 (methuselah-like 1): (embryonic stage 16, RNA in situ) PMID:22711569
- Hsp26 (Heat shock protein 26): (third instar larval stage, in situ reporter) PMID:3086088
- CG2975 (uncharacterized protein): (larval stage, RNA in situ) PMID:18985719
- PGRP-LB (Peptidoglycan recognition protein LB): (larval stage, RT-PCR) PMID:26513145
- Nrx-IV (Neurexin IV): (embryonic stage 14, northern) PMID:8978610; (embryonic stage 16, northern) PMID:8978610; 6 more
- sgg (shaggy): (embryonic stage 16, in situ reporter) PMID:32760087
- Socs36E (Suppressor of cytokine signaling at 36E): (embryonic stage 16, RNA in situ) PMID:12101419; (embryonic stage 17, RNA in situ) PMID:12101419
- Lip1 (Lipase 1): (embryonic stage 14, northern) PMID:9566193; (embryonic stage 15, northern) PMID:9566193; 2 more
- spir (spire): (wandering third instar larval stage, in situ reporter)
- ken (ken and barbie): (embryonic stage 16, RNA in situ) PMID:10349629
- Men-b (Malic enzyme b): (wandering third instar larval stage, in situ reporter)
- Mur29B (Mucin related 29B): (embryonic stage 15, RNA in situ) PMID:18725942; (embryonic stage 16, RNA in situ) PMID:18725942; 2 more
- dve (defective proventriculus): (embryonic stage 17, immunohistochemistry) PMID:17707365
- bbg (big bang): (embryonic stage 16, RNA in situ) PMID:16423565; (embryonic stage 16, immunohistochemistry) PMID:16423565; 3 more
- sgl (sugarless): (embryonic stage 17, RNA in situ) PMID:9272947; (embryonic stage 16, RNA in situ) PMID:9272947
- hng3 (hinge3): (wandering third instar larval stage, in situ reporter)
- Cht2 (Chitinase 2): (third instar larval stage, immunohistochemistry) PMID:27832982; (embryonic stage 17, immunohistochemistry) PMID:27832982
- wg (wingless): (embryonic stage 16, in situ reporter); (dorsal closure stage, in situ reporter); 9 more
- Sgs3 (Salivary gland secretion 3): (third instar larval stage, RT-PCR) PMID:18725942
- CrebA (Cyclic-AMP response element binding protein A): (embryonic stage 16, immunohistochemistry) PMID:32613751; (embryonic stage 15, immunohistochemistry) PMID:32613751; 1 more
- l(2)gl (lethal (2) giant larvae): (embryonic stage, protein expression) PMID:12222562

Further genes annotated to more specific terms (2):
Cyp4aa1, drd
